luteinizing hormone secretion
Macaca mulatta, Gene Ontology annotations

The regulated release of luteinizing hormone, a gonadotropic glycoprotein hormone secreted by the anterior pituitary.

Identifier: GO:0032275
Parent terms: is a gonadotropin secretion
Aspect: biological process
Evidence codes: IEA electronic annotation

Genes annotated directly (2):
- FOXD1 (forkhead box D1): involved in, IEA
- TBX3 (T-box transcription factor 3): involved in, IEA
